Organism: Rattus norvegicus
Source: Rat Genome Database disease ontology annotations
Evidence codes: ISO sequence orthology

Genes annotated directly (1):
- Tpo: ISO from CTD; ISO from OMIM; ISO from ClinVar PMID:16684826

Disease: thyroid dyshormonogenesis 2A
A familial thyroid dyshormonogenesis that has material basis in homozygous or compound heterozygous mutation in TPO on chromosome 2p25.3.
Identifier: DOID:0112186
Synonyms: congenital hypothyroidism due to dyshormonogenesis 2A; deficiency of iodide peroxidase; genetic defect in thyroid hormonogenesis 2A; iodide peroxidase deficiency; TDH2A; thyroid peroxidase deficiency
Parent terms: is a autosomal recessive disease; is a familial thyroid dyshormonogenesis
